Organism: Homo sapiens
Source: Harmonizome dataset Kinase Library Tyrosine Kinome Atlas
Set type: kinase
Association: substrate-kinase associations from high-thorughput and low-thoroughput phosphoproteomics data
Measurement: protein expression by mass spectrometry

Genes (100):
LRBA THEMIS2 ARHGEF40 LSM14B KCTD12 MCC MAGED2 IPO8 PRRC2B DPF2 F5 ALOX5 IL7R SLC12A5 TRIOBP NAALADL2 NYAP2 RNF2 SH2D1B PPP2R5E RABGAP1L EPB41L5 N4BP3 ZNF598 CHAF1B
PRRG1 CEP43 PELP1 RABL6 COPB2 ABCC2 FHIT PDCD5 MCEMP1 SF3A3 GUCY1B1 HBS1L PSMC3 SIPA1L1 PARD6B CEP68 ARAP3 SON MLEC EML4 YEATS2 EIF1 EIF1B HAVCR1 CENPE
ARHGEF15 TRPV2 TRIP11 CKAP4 SHTN1 GPATCH11 PSMB4 TWF1 ARHGAP5 CFAP97 ZNF169 FHOD1 RPL10 GAB3 LURAP1L TEX2 PDS5B DPH6 ZRANB2 DYNC1LI1 FAM107B CHRM2 RGS19 KCNB1 ZCCHC3
EIF3I ARHGEF16 PLD1 PPBP IRS4 ARID4B CEACAM3 IKZF3 UMPS SPRY4 USP25 GCSAML CLEC12B VSTM4 LIFR CD300LB POLR1A PDCD4 NACC1 TRAF3IP2 SH3PXD2B RGS14 TACC3 GREB1 RGS10

Gene set: HER4
